Organism: Homo sapiens
Source: Enrichr library Rummagene transcription factors
Set type: gene sets mined from supplementary tables of open-access papers
Resource: https://rummagene.com/

Genes (1308):
AARS1, ABAT, ABCB7, ABCD3, ABCE1, ABCF2, ABCF2-H2BK1, ABHD12, ABHD6, ABI1, ABLIM1, ABLIM2, ABR, ACAD9, ACADL, ACADSB, ACADVL, ACAT1, ACIN1, ACLY, ACO2, ACOT7, ACSBG1, ACSF2, ACSL1,
ACSL3, ACSL6, ACTB, ACTG1, ACTN1, ACTN2, ACTN4, ACTR1B, ACTR2, ACTR3, ADAM22, ADAM23, ADAR, ADCY9, ADD1, ADD2, ADD3, ADNP, AFDN, AFG3L2, AGAP2, AGFG1, AGK, AGPAT3, AGRN,
AHCTF1, AHCY, AHCYL1, AHCYL2, AK3, AKAP5, AKR1A1, AKR1B1, ALB, ALCAM, ALDH2, ALDH5A1, ALDH6A1, ALDOA, ALDOC, ALG2, AMPH, ANK2, ANK3, ANKS1B, ANPEP, ANXA11, ANXA2, ANXA2P2, ANXA5,
ANXA6, ANXA7, AP1B1, AP2A1, AP2A2, AP2B1, AP2M1, AP3B2, APEX1, API5, APP, ARF5, ARHGAP21, ARHGAP26, ARHGAP39, ARHGAP44, ARHGDIA, ARHGEF2, ARHGEF9, ARID1A, ARL6IP5, ARL8A, ARL8B, ARMC10, ARPC1A,
ARPC2, ARPC3, ARPC4, ARSB, ASS1, ATAD1, ATL1, ATP1A1, ATP1A2, ATP1A3, ATP1B1, ATP1B2, ATP2A2, ATP2B2, ATP5F1A, ATP5F1B, ATP5F1C, ATP5PB, ATP5PD, ATP5PO, ATP6V0A1, ATP6V0D1, ATP6V1A, ATP6V1B2, ATP6V1C1,
ATP6V1D, ATP6V1E1, ATP6V1H, ATP8A1, AUH, BAIAP2, BASP1, BAZ1B, BCAM, BCAS1, BCL11B, BCLAF1, BDH1, BIN1, BRD2, BRD3, BRD4, BSG, BSN, BTBD8, BUB3, C2CD2L, CA2, CA4, CAB39,
CACNA2D1, CACNA2D3, CACNB1, CACNB4, CACNG8, CADM1, CADM2, CADM3, CADPS, CALB2, CALR, CAMK2A, CAMK2B, CAMK2D, CAMK2G, CAMKV, CAMSAP3, CAND1, CANX, CAP1, CAPN5, CAPRIN1, CAPZA2, CAPZB, CASKIN1,
CAVIN1, CBR1, CBX5, CCT2, CCT3, CCT4, CCT5, CCT6A, CCT7, CCT8, CD200, CD47, CD81, CD9, CDC40, CDC42, CDC42BPB, CDC5L, CDC73, CDH2, CDK17, CDK5, CDKL5, CDKN2AIP, CELF1,
CELF2, CENPV, CFAP20, CFL1, CFL2, CHAMP1, CHCHD3, CHCHD6, CHD4, CHERP, CHL1, CHTOP, CIBAR2, CKAP4, CKAP5, CKB, CLASP1, CLASP2, CLIP2, CLMN, CLTA, CLTB, CLTC, CLU, CMAS,
CNKSR2, CNP, CNRIP1, CNTN1, CNTN2, CNTNAP1, CNTNAP2, COIL, COQ9, CORO1A, CORO2B, COTL1, COX4I1, COXFA4, CPE, CPLX2, CPM, CPNE2, CPNE4, CPNE6, CPNE7, CPSF1, CPSF6, CPSF7, CRMP1,
CRNKL1, CRYM, CS, CSDE1, CSNK1A1, CSNK1D, CSNK2A1, CSNK2A2, CSNK2A3, CSRP1, CST3, CSTF3, CTBP1, CTNNA1, CTNNA2, CTNNB1, CTNNBL1, CTNND2, CTSB, CTSD, CTTN, CUL3, CYB5R3, CYC1, CYCS,
CYFIP2, CYP46A1, DAAM2, DAZAP1, DBN1, DCLK1, DCLK2, DCTN1, DCTN2, DDB1, DDOST, DDX1, DDX17, DDX18, DDX21, DDX39B, DDX42, DDX5, DDX50, DDX6, DECR1, DENR, DGKB, DGKE, DGKZ,
DHRS1, DHRS4, DHRS4L1, DHRS4L2, DHX15, DHX9, DIP2B, DIRAS2, DKC1, DLAT, DLD, DLG2, DLG3, DLG4, DLGAP1, DLGAP2, DLGAP3, DLGAP4, DMTN, DMXL2, DNAJA1, DNAJA2, DNAJB1, DNAJB6, DNAJC5,
DNAJC6, DNAJC9, DNM1, DNM1L, DNM2, DNM3, DOCK1, DOCK10, DOCK3, DOCK4, DOCK9, DPF2, DPP6, DPYSL2, DRG1, DST, DUSP3, DYNC1H1, DYNC1LI1, ECHS1, ECI1, EEA1, EEF1A1, EEF1A1P5, EEF1A2,
EEF1B2, EEF1G, EEF2, EFHD2, EFR3A, EFTUD2, EHD3, EIF2S1, EIF2S2, EIF3A, EIF3C, EIF3CL, EIF3L, EIF4A1, EIF4A3, EIF4B, EIF4G1, EIF4G2, ELAVL1, ELAVL2, ELAVL3, ELFN2, ELMO2, ENO1, ENO2,
EPB41L1, EPB41L3, EPHA4, EPN1, ERC2, ERGIC1, ERLIN2, ERP29, ESYT2, ETFA, ETFB, ETFDH, EWSR1, EXOC1, EXOC2, EXOC3, EXOC4, EXOC5, EXOC6B, EXOC7, EXOC8, EZR, FAAH, FAM120A, FAM120B,
FAM120C, FARP1, FARSB, FASN, FBL, FBLL1, FBXO41, FECH, FGB, FH, FIP1L1, FIS1, FKBP3, FKBP8, FLOT1, FLOT2, FLYWCH1, FMNL2, FSCN1, FUBP1, FUS, FXR1, FXYD6, FXYD6P3, FYTTD1,
G3BP2, GABBR1, GABBR2, GAD1, GAP43, GAPDH, GAR1, GAS7, GATAD2B, GDA, GDAP1, GDI1, GDI2, GDPD1, GFAP, GHITM, GJA1, GLG1, GLO1, GLOD4, GLS, GLTP, GLUD1, GLUD2, GLUL,
GLYR1, GNA11, GNA12, GNAI1, GNAI2, GNAO1, GNAQ, GNAS, GNAZ, GNB1, GNB2, GOT1, GOT2, GPC4, GPD1, GPD1L, GPD2, GPI, GPM6A, GPM6B, GPRIN1, GPX4, GRB2, GRIA1, GRIA2,
GRIN1, GRIN2A, GRIN2B, GRM5, GRPEL1, GSK3B, GSN, GSTM1, GSTM5, GTF2I, GTPBP4, H1-0, H1-2, H1-3, H1-4, H1-5, HACD3, HADHA, HADHB, HAPLN1, HCFC1, HDAC2, HDGFL3, HDLBP, HEPACAM,
HK1, HMGB1, HMOX2, HNRNPA0, HNRNPA1, HNRNPA1L2, HNRNPA1L3, HNRNPA2B1, HNRNPA3, HNRNPAB, HNRNPC, HNRNPCL1, HNRNPCL2, HNRNPCL4, HNRNPD, HNRNPDL, HNRNPF, HNRNPH1, HNRNPH2, HNRNPK, HNRNPL, HNRNPLL, HNRNPM, HNRNPU, HNRNPUL1,
HNRNPUL2, HOMER1, HP1BP3, HPCA, HPCAL1, HPCAL4, HPRT1, HSD17B10, HSD17B12, HSD17B4, HSDL1, HSP90AA1, HSP90AA4P, HSP90AB1, HSP90AB3P, HSP90B1, HSP90B2P, HSPA12A, HSPA2, HSPA4, HSPA4L, HSPA5, HSPA8, HSPA9, HSPD1,
HSPG2, HSPH1, HYOU1, IARS2, ICAM5, IDH2, IDH3A, IDH3G, IK, ILF2, ILF3, ILK, IMMT, IMPA1, INA, INTS10, INTS4, INTS6, IPO5, IQGAP2, IQSEC1, IQSEC2, IST1, ITM2B, JUP,
KALRN, KCNAB2, KCTD12, KCTD16, KHDRBS1, KHDRBS3, KHSRP, KIAA1671, KIF1A, KIF2A, KIF5C, KLC1, KLC2, KPNA3, KPNB1, KRAS, KTN1, L1CAM, LAMB2, LAMC1, LAMP1, LAMP2, LAMTOR1, LANCL1, LDHA,
LDHB, LEMD3, LETM1, LGI1, LIG3, LIMD2, LINGO1, LMNA, LMNB1, LMNB2, LMTK3, LONP1, LRP1, LRPAP1, LRPPRC, LRRC4B, LRRC57, LRRC59, LRRC7, LRRTM1, LSAMP, LUZP1, LXN, LY6H, LZTS3,
MACF1, MACROH2A1, MACROH2A2, MAG, MAOA, MAOB, MAP1A, MAP1B, MAP2, MAP2K1, MAP2K4, MAP4, MAP6, MAP7D2, MAP9, MAPK1, MAPK8IP3, MAPRE1, MAPRE3, MAPT, MARCKS, MARK1, MARK2, MARK4, MATR3,
MBD3, MBP, MDH1, MDH2, ME1, ME3, MECP2, MED23, MFAP1, MIA3, MINK1, MMUT, MOG, MORF4L1, MPP2, MPST, MRAS, MRPL12, MSI2, MSN, MT-CO2, MTA1, MTA2, MTA3, MTARC2,
MTCH1, MTCL3, MTFR1L, MTX1, MX1, MX2, MYBBP1A, MYH10, MYH11, MYH9, MYO18A, MYO1B, MYO1D, MYO5A, MYO6, NAPA, NAPB, NAPG, NAT10, NAXE, NBEA, NCALD, NCAM1, NCAM2, NCBP1,
NCDN, NCEH1, NCKAP1, NCOA5, NCS1, NDRG2, NDRG3, NDRG4, NDUFA10, NDUFA12, NDUFB11, NDUFB9, NDUFS1, NDUFS2, NDUFV1, NDUFV2, NEBL, NECAP1, NEFH, NEFL, NEFM, NEGR1, NEO1, NFASC, NHERF1,
NIPSNAP2, NKRF, NME1-NME2, NME2, NME2P1, NNT, NOMO1, NOMO2, NOMO3, NONO, NOP2, NOP56, NOP58, NOVA1, NPEPPS, NPM1, NPTN, NPTX1, NPTXR, NRCAM, NRXN1, NRXN3, NSF, NT5DC3, NTM,
NTRK2, NTRK3, NUCLEOLIN, NUDT21, NUP98, NXF1, OAT, OCIAD1, OCIAD2, OGDH, OGT, OLA1, OLFM1, OMG, OPA1, OTUB1, OXCT1, OXR1, P4HB, PA2G4, PABPC1, PABPC3, PACS1, PACSIN1, PAFAH1B1,
PAK1, PAK5, PALM, PALM2AKAP2, PARK7, PARP1, PBRM1, PC, PCBP1, PCBP2, PCBP3, PCK2, PCLO, PDE1A, PDE2A, PDHB, PDIA3, PDIA4, PDIA6, PDPK1, PDPK2P, PDS5B, PDXK, PEBP1, PFKL,
PFKM, PFKP, PGAM1, PGAM4, PGAM5, PGK1, PGM1, PGM2L1, PGRMC1, PHB1, PHB2, PHF2, PHGDH, PHIP, PHYHIP, PHYHIPL, PICALM, PITPNA, PITPNM2, PKM, PLCB1, PLEC, PLP1, PLPP3, PLPPR4,
PLRG1, PLS3, PLXNA1, PLXNA2, PLXNA4, PNN, POGZ, POLDIP3, POLR2A, POLR2C, POLR2G, POR, PPFIA2, PPIA, PPIB, PPID, PPIL1, PPP1CA, PPP1R10, PPP1R9B, PPP2CA, PPP2CB, PPP2R1A, PPP3CA, PPP3R1,
PQBP1, PRDX1, PRDX2, PRDX3, PRDX5, PRDX6, PREPL, PRICKLE2, PRKACA, PRKAR1A, PRKAR2A, PRKCA, PRKCB, PRKCE, PRKCG, PRKCSH, PRNP, PRP4K, PRPF19, PRPF38A, PRPF4, PRPF6, PRPF8, PRPS1, PRRT2,
PRXL2A, PSAP, PSAT1, PSD, PSD3, PSIP1, PSMD11, PSMD3, PSPC1, PTBP1, PTBP2, PTBP3, PTGES2, PTGES3, PTK2B, PTP4A1, PTPRA, PTPRD, PTPRJ, PTPRS, PUF60, PURA, PURB, PYCR2, PYGB,
QDPR, QKI, RAB10, RAB12, RAB14, RAB18, RAB1A, RAB1B, RAB1C, RAB21, RAB2A, RAB33B, RAB35, RAB39B, RAB3A, RAB3B, RAB3C, RAB3D, RAB4B, RAB5A, RAB5B, RAB5C, RAB6B, RAB7A, RAB8A,
RAB8B, RAC1, RACK1, RAD21, RAE1, RALA, RALY, RALYL, RANBP2, RANGAP1, RAP1A, RAP1B, RAP1BL, RAP2A, RAP2B, RAPGEF2, RAPGEF4, RASA3, RASAL1, RASGRF1, RASGRP1, RBBP4, RBBP5, RBBP7, RBM14,
RBM14-RBM4, RBM25, RBM26, RBM39, RBM4, RBMX, RCC1, RCC2, RDX, REEP2, REEP5, RFTN1, RHOA, RHOB, RHOG, RHOT1, RIMS1, RING1, ROCK2, RPH3A, RPL10A, RPL11, RPL12, RPL13A, RPL14,
RPL17, RPL18, RPL18A, RPL21, RPL23A, RPL24, RPL27, RPL3, RPL4, RPL5, RPL6, RPL7, RPL7A, RPL8, RPLP0, RPLP0P6, RPN1, RPN2, RPRD1A, RPS10, RPS11, RPS13, RPS17, RPS19, RPS2,
RPS23, RPS25, RPS3, RPS3A, RPS4X, RPS6, RPS7, RPS8, RPS9, RPSA, RPSA2, RRBP1, RTN1, RTN3, RTN4, RUFY3, RUVBL1, RUVBL2, SACM1L, SAFB, SAFB2, SARNP, SART1, SBF1, SCAF8,
SCAI, SCAMP1, SCAMP5, SCN2A, SCN2B, SCN9A, SDHA, SDHB, SDHC, SEC22B, SEC23A, SEC61A2, SEMA7A, SEPTIN11, SEPTIN3, SEPTIN4, SEPTIN5, SEPTIN6, SEPTIN7, SEPTIN8, SEPTIN9, SERBP1, SET, SETSIP, SF1,
SF3A1, SF3A2, SF3A3, SF3B1, SF3B3, SFN, SFPQ, SFXN3, SFXN5, SH3GL2, SHANK1, SHANK2, SHANK3, SIN3A, SIPA1L1, SIRPA, SKP1, SLC12A2, SLC12A5, SLC16A1, SLC17A7, SLC1A2, SLC1A3, SLC25A11, SLC25A12,
SLC25A13, SLC25A22, SLC25A23, SLC25A3, SLC25A4, SLC25A5, SLC27A1, SLC2A1, SLC32A1, SLC3A2, SLC4A10, SLC4A4, SLC6A1, SLC6A11, SLC6A17, SLC8A1, SLTM, SMARCA2, SMARCA4, SMARCA5, SMARCB1, SMARCC2, SMARCD1, SMARCD3, SMC1A,
SMC3, SMCHD1, SMU1, SNAP25, SNAP91, SND1, SNPH, SNRNP200, SNRNP70, SNRPA, SNRPA1, SNTA1, SNW1, SNX1, SNX12, SNX27, SNX3, SOD2, SON, SORBS1, SORBS2, SORT1, SPATA16, SPECC1, SPIN1,
SPR, SPTAN1, SPTB, SPTBN1, SRCIN1, SRI, SRPRB, SRRT, SRSF1, SRSF3, SRSF4, SRSF5, SRSF7, SSB, SSR1, SSRP1, ST13, ST13P4, ST13P5, STAG1, STAG2, STIP1, STK25, STMN1, STRBP,
STX12, STX1A, STX1B, STXBP1, STXBP5L, SUCLA2, SUCLG1, SUGP2, SUN2, SUPT16H, SUPT6H, SV2A, SV2B, SYN1, SYN2, SYNCRIP, SYNE1, SYNGAP1, SYNJ1, SYNPO, SYNPR, SYP, SYT1, TAGLN3, TALDO1,
TAOK1, TAOK2, TARDBP, TBC1D10B, TBL1XR1, TCERG1, TCF4, TCOF1, TCP1, TECR, TENM2, TENM4, TF, TFAM, TFRC, THEM4, THOC2, THRAP3, THY1, THYN1, TIAL1, TIMM44, TJP1, TJP2, TKT,
TLN1, TLN2, TMED10, TMED9, TMEM214, TMEM65, TMOD1, TMOD2, TMPO, TMX2, TMX4, TNIK, TNR, TOLLIP, TOMM22, TOMM70, TOP1, TOP2B, TOR1AIP1, TOX4, TP53BP1, TPI1, TPP2, TPPP, TPPP3,
TPRG1L, TPT1, TPT1P8, TRA2A, TRA2B, TRAP1, TRIM28, TRIM3, TRIP12, TSLIG3B, TSPAN2, TST, TTN, TUBA1B, TUBA4A, TUBB, TUBB2A, TUBB3, TUBB4A, TUBB4B, TUFM, TUSC3, U2AF2, U2SURP, UBA1,
UBAP2L, UBE2N, UBE2NL, UBE2O, UBTF, UCHL1, UGGT1, UNC13A, UPF1, UQCRC1, UQCRC2, UQCRFS1, UQCRFS1P1, USP39, USP5, USP9X, VAMP1, VAMP2, VAPA, VAPB, VCL, VCP, VDAC1, VDAC2, VDAC3,
VIM, VPS29, VPS35, VPS45, VSNL1, VTI1B, WASF1, WBP11, WDR1, WDR37, WDR47, WDR5, WDR7, WDR82, WIPF3, XRN2, YARS1, YBX1, YLPM1, YTHDF3, YWHAB, YWHAE, YWHAG, YWHAH, YWHAQ,
YWHAZ, ZBTB20, ZC3H11A, ZC3H11B, ZC3H14, ZFR, ZMYND11, ZNF512

Set: PMC8816717-mmc2.xlsx-TgCRND8 P113-Unnamed 2 STAT2
Study: PMC8816717
